Organism: Rattus norvegicus
Source: Rat Genome Database disease ontology annotations
Evidence codes: ISO sequence orthology

Genes annotated directly (1):
- Tuba3b (tubulin, alpha 3B): ISO from OMIM

Disease: Keratoconus 9
A degenerative corneal disease with onset during adolescence, characterized by corneal ectasia, thinning, and cone-shaped protrusion that results in reduced vision (OMIM).
Identifier: DOID:9003415
Synonyms: KTCN9
Parent terms: is a keratoconus
